# ubiquitin conjugating enzyme binding (GO:0031624)

Organism: Caenorhabditis elegans
Source: WormEnrichr library Coexpression Predicted GO Molecular Function 2018
Set type: genes predicted for the term from their co-expression with genes already linked to it

Genes (31):
- bath-42 (BTB and MATH domain-containing protein 42)
- C01G5.5 (NADP-dependent oxidoreductase domain-containing protein)
- cdk-1 (Cyclin-dependent kinase 1)
- drsh-1 (Ribonuclease 3)
- dscc-1 (Sister chromatid cohesion protein DCC1)
- dut-1 (dUTP diphosphatase)
- gtf-2E1 (HTH TFE/IIEalpha-type domain-containing protein)
- inx-22 (Innexin)
- let-49 (Mediator of RNA polymerase II transcription subunit 7)
- lin-53 (putative histone-binding protein lin-53)
- mdt-20 (Mediator of RNA polymerase II transcription subunit 20)
- mei-1 (Meiotic spindle formation protein mei-1)
- npp-19 (Nucleoporin NUP35)
- pcn-1 (Proliferating cell nuclear antigen)
- pig-1 (Maternal embryonic leucine zipper kinase)
- plk-1 (Serine/threonine-protein kinase plk-1)
- pmlr-1 (FHA domain-containing protein)
- pri-1 (DNA primase small subunit)
- R02D3.8 (Exonuclease domain-containing protein)
- rad-51 (DNA repair protein RAD51 homolog)
- rpa-2 (Replication protein A C-terminal domain-containing protein)
- sut-6 (FHA domain-containing protein)
- swsn-2.2 (SWI/SNF chromatin-remodeling accessory subunit 2)
- T07F8.4 (ELM2 domain-containing protein)
- tbg-1 (Tubulin gamma chain)
- tbp-1 (TATA-box-binding protein)
- tdp-1 (Tar DNA-binding protein homolog 1)
- tdpt-1 (5'-tyrosyl-DNA phosphodiesterase)
- tsp-12 (Tetraspanin-12)
- wdr-5.1 (WD repeat-containing protein wdr-5.1)
- zen-4 (Kinesin-like protein)
